Disease: alopecia-mental retardation syndrome 4
Species: Danio rerio
Database: Alliance of Genome Resources disease annotations
Description: An alopecia-mental retardation syndrome that has material basis in homozygous or compound heterozygous mutation in the LSS gene on chromosome 21q22.
Identifier: DOID:0080950
Synonyms: alopecia-intellectual disability syndrome 4; APMR4
Parent terms: is a autosomal recessive disease; is a alopecia-mental retardation syndrome
Evidence codes: IEA electronic annotation

Associated genes (1):
- lss (lanosterol synthase (2,3-oxidosqualene-lanosterol cyclase)): implicated via orthology, IEA based on LSS (Hsa)
